# Neutrophils, Kidney

Organism: Rattus norvegicus
Source: singleCellBase
Tissue: Kidney

Markers, PMID 30948627 (1):
S100a8

Papers: Single-Cell RNA Sequencing Identifies Candidate Renal Resident Macrophage Gene Expression Signatures across Species
